microRNA set: negative regulation of synaptic transmission, glutamatergic (GO:0051967)
Species: Rattus norvegicus
Database: miEAA, GO Annotations indirect mature

microRNAs (4):
rno-miR-150-5p rno-miR-290 rno-miR-342-3p rno-miR-9a-5p
